Compound: mGluR2 antagonist 1
Species: Homo sapiens
Database: Probes & Drugs

Targets (4):
- KCNH2 (potassium voltage-gated channel subfamily H member 2): cellular pActivity 4.57
- GRM6 (glutamate metabotropic receptor 6): biochemical pActivity 5.04
- GRM2 (glutamate metabotropic receptor 2): biochemical pActivity 8.05; cellular pActivity 8.23
- NR1I2 (nuclear receptor subfamily 1 group I member 2): biochemical pActivity 6.05
